Organism: Homo sapiens
Source: miEAA, miRPathDB GO Biological process mature

microRNAs (1):
- hsa-miR-744-5p

microRNA set: transcription RNA-templated
